# esophagus

Organism: Danio rerio
Source: ZFIN single-gene phenotypes, by affected structure or process
Aspect: zebrafish anatomy

Esophagus part of the gut that develops from endodermal precursors at the rostral end of the digestive tract.  The esophagus develops independently from the intestine.

Genes whose perturbation gives this phenotype (9):
- fbxw4 (F-box and WD repeat domain containing 4): (inflamed) fbxw4<dhi2058Tg/dhi2058Tg> ZDB-PUB-090622-8; (inflamed) fbxw4<dhiD1Tg/dhiD1Tg> ZDB-PUB-090622-8; (inflamed) fbxw4<dhiD2Tg/dhiD2Tg> ZDB-PUB-090622-8
- gli2a (GLI family zinc finger 2a): (malformed) gli2a<ty119/ty119> ZDB-PUB-030312-8
- myod1 (myogenic differentiation 1): (skeletal muscle cell poorly differentiated) myod1<fh261/fh261> ZDB-PUB-130709-61; (skeletal muscle cell poorly differentiated) WT + MO1-myod1 ZDB-PUB-130709-61
- nfe2 (nuclear factor, erythroid 2): (muscle decreased size) WT + MO1-nfe2 ZDB-PUB-131216-1; (muscle decreased size) WT + MO2-nfe2 ZDB-PUB-131216-1
- pax3b (paired box 3b): (lacks parts or has fewer parts of type skeletal muscle cell) WT + MO1-pax3b ZDB-PUB-130709-61; (skeletal muscle cell poorly differentiated) WT + MO1-pax3b ZDB-PUB-130709-61; (skeletal muscle cell poorly differentiated) WT + MO2-pax3b ZDB-PUB-130709-61
- pax9 (paired box 9): (stratified squamous epithelial cell decreased amount) AB + MO4-pax9 ZDB-PUB-151204-9; (stratified squamous epithelial cell morphology) AB + MO4-pax9 ZDB-PUB-151204-9; (squamous epithelial cell decreased amount) AB + MO4-pax9 ZDB-PUB-151204-9; 1 more
- shha (sonic hedgehog signaling molecule a): (malformed) shha<tbx392/tbx392> ZDB-PUB-030312-8
- tp63 (tumor protein p63): (squamous epithelial cell decreased amount) AB + MO6-tp63 ZDB-PUB-151204-9; (stratified squamous epithelial cell morphology) AB + MO6-tp63 ZDB-PUB-151204-9
- unm_m140: (aplastic) unm_m140<m140/m140> (AB) ZDB-PUB-970210-28

Further genes annotated to more specific terms (2):
- chm (CHM Rab escort protein)
- fgf10a (fibroblast growth factor 10a)

Identifier: ZFA:0000204
Synonyms: oesophagus
Parent terms: is a anatomical entity; is a multi-tissue structure; part of gut
Child terms with annotated genes: esophageal epithelium (6)
